GO term: diapedesis
Species: Bos taurus
Database: Gene Ontology annotations
Description: The passage of a leukocyte between the tight junctions of endothelial cells lining blood vessels, typically the fourth and final step of cellular extravasation.
Identifier: GO:0050904
Parent terms: is a leukocyte migration; part of cellular extravasation
Aspect: biological process
Evidence codes: IEA electronic annotation

Genes annotated directly (2):
- FER (FER tyrosine kinase): involved in, IEA
- PECAM1 (platelet and endothelial cell adhesion molecule 1): involved in, IEA
